Cell type: Erythrocytes, Blood
Species: Mus musculus
Database: singleCellBase
Subtypes: Mature erythrocytes
Papers: A single cell hematopoietic landscape resolves eight lineage trajectories and defects in Kit mutant Mouse | Murine HSCs contribute actively to native hematopoiesis but with reduced differentiation capacity upon aging | GAPA: graph abstraction reconciles clustering with trajectory inference through a topology preserving map of single cells | Robust hematopoietic specification requires the ubiquitous Sp1 and Sp3 transcription factors | B1 oligomerization regulates PML nuclear body biogenesis and leukemogenesis
Tissue: Blood

Markers, PMID 29588278 (3):
- Epor (erythropoietin receptor)
- Gata1 (GATA binding protein 1)
- Klf1 (Kruppel-like transcription factor 1 (erythroid))

Markers, PMID 30561324 (1):
- Ly76 (lymphocyte antigen 76)

Markers, PMID 30890159 (5):
- Epor (erythropoietin receptor)
- Gata1 (GATA binding protein 1)
- Gata2 (GATA binding protein 2)
- Hba-a2 (hemoglobin alpha, adult chain 2)
- Klf1 (Kruppel-like transcription factor 1 (erythroid))

Markers, PMID 31164147 (1):
- Hba-x (hemoglobin X, alpha-like embryonic chain in Hba complex)

Markers, PMID 31439836 (1):
Hba-a2

Markers, PMID 32286228 (1):
Slfn14

Markers, PMID 32413320 (4):
Ly6g, Tfrc, Ly76, Itgam

Markers, PMID 33147438 (2):
Gata1, Klf1
